oligopeptide export from mitochondrion
Gallus gallus, Gene Ontology annotations

The process in which an oligopeptide is transported out of the mitochondrial matrix. Oligopeptides are molecules that contain a small number (2 to 20) of amino-acid residues connected by peptide linkages.

Identifier: GO:0090374
Parent terms: is a oligopeptide transmembrane transport
Aspect: biological process
Evidence codes: IBA biological aspect of ancestor

Genes annotated directly (1):
- ABCB10 (ATP binding cassette subfamily B member 10): involved in, IBA
